MP0005508 abnormal skeleton morphology
Mus musculus, Enrichr library MGI Mammalian Phenotype Level 3

Set type: genes associated with a phenotype

Genes (1242):
2610005L07Rik, 917M, Abl1, Acan, Ackr1, Ccr10, Acp2, Acp5, Acta1, Acvr1, Acvr2a, Acvr2b, Adam17, Adamts2, Adamts5, Adrb2, Ager, Agtr2, AI848100, Akt1, Aldh1a2, Aldh1a3, Alkbh1, Alox5, Alpl,
Alx1, Alx3, Alx4, Ambn, Amelx, Anapc2, Ank, Ank1, Ankrd11, Ano1, Antxr1, AOL, Apaf1, Apc, Aph1a, Apobec2, Apoe, Arhgap1, Arid4a, Arid5b, Arsb, Artmd1, Artmd2, Aspa, Asxl2,
Ate1, Atf2, Atf4, Atmin, Atp6v0d2, Atp7a, Atxn1, Atxn7, Axin1, Axin2, Baz1b, Bda, BDD, Bdkrb2, Bdt3, Bey, Bglap, Bglap2, Bgn, Bmal1, Bmd10, Bmd11, Bmd12, Bmd13, Bmd14,
Bmd15, Bmd16, Bmd19, Bmd1a, Bmd1b, Bmd1c, Bmd2, Bmd20, Bmd21, Bmd22, Bmd37, Bmd38, BMD5A, BMD5B, BMD5C, Bmd6, Bmd7, Bmd8, Bmd9, Bmi1, Bmp1, Bmp2, Bmp3, Bmp4, Bmp5,
Bmp6, Bmp7, Bmper, Bmpr1a, Bmpr1b, Bmpr2, Bnc2, Bnszq2, Bntq1, BOLT, Bomd3, Bomd4, Bomd5, Bomd6, Bomd7, BONEQ, Bpnt2, Brca1, Brca2, Brd4, Brml1, Brml2, Brml3, Btc, Btg2,
Btg3, Bub1b, Bub3, Cacna1s, Cacna2d2, Cacnb1, Calca, Calcr, Camk4, Cartpt, Cask, Casp3, Casr, Cav1, Cbfb, Cbs, Cbx2, Cby1, Ccd, Ccl2, Ccn2, Ccnd1, Ccne1, Ccr2, Cd14,
Cd40lg, Cd81, Cdc25a, Cdk5rap2, Cdkn1a, Cdkn1c, Cdkn2a, Cdon, Cdt1, Cdx1, Cdx2, Cdx4, Cebpb, Cebpe, Celsr1, Chat, Chd2, Chd7, Chkb, Chrd, Chrna1, Chst11, Chuk, Cisd2, Cited2,
Clcn1, Clcn3, Clcn5, Clcn7, Clec2d, Clec3b, Clip2, Cnbp, Cnmd, Cnn1, Cntnap1, Col10a1, Col11a1, Col11a2, Col14a1, Col1a1, Col1a2, Col2a1, Col5a2, Col7a1, Col9a1, Comp, Cox10, Cpox, Crabp2,
Creb1, Creb3l1, Creb3l2, Crebbp, CRF9, Crkl, crn, CRSL, Crtap, Cry1, Cryab, Csf1, Csf1r, Csgalnact1, Csrnp1, Cst5, Ctbp1, Cthrc1, CTL, Ctnnb1, Ctnnbip1, Ctns, Ctsk, Ctsl, Cux1,
Cxcr2, cy, Cyp19a1, Cyp24a1, Cyp26a1, Cyp26b1, Cyp27b1, Dab1, Dact1, Dbf, Dcn, Dcstamp, DDE, Ddr1, Ddr2, Deaf1, Diaph1, Dicer1, Disp1, Dkk1, Dkk2, Dlg1, Dlk1, Dll1, Dll3,
Dlx1, Dlx2, Dlx5, Dlx6, Dmd, Dmp1, dmpy, Dmrt2, Dmrt3, Dnah5, Dnm3os, Dnmt3b, Dph1, Dppa4, Drd2, Dscam, Duox2, Dusp6, Dvl1, Dvl2, Dvl3, Dym, E2f1, E2f4, E2f5,
E2f6, Ebf1, Ebf2, Ece1, Eda, Edn1, Ednra, Ednrb, Efemp1, Efnb1, Egfr, Egr1, Egr2, Egr3, Ehd1, Eif2ak3, Elavl1, Emx1, Emx2, Enpp1, Nbl1, Epha2, Ephb6, Erbb2, Ercc1,
Ercc2, Ercc3, Ercc6, Errfi1, Esr1, Esr2, Esrra, Etl4, Etv4, Evc, Evx2, Ewsr1, exma, Ext1, Ext2, Eya1, Eya3, Fanca, Far, Farp2, Fas, Fat4, Fbln1, Fbn1, Fbn2,
Fbtq2, Fbtq3, Fbtq5, Fbtq6, Fbtq7, Fbtq8, Fbxo11, Fbxo45, Fbxw4, Fcer1g, Fcsa1, Fcsa2, Fcsa3, Fcsa4, Fcsa5, Fcsa6, Fcsa7, Fembm1, Fembm3, Fembm4, Fembm5, Feml1, Feml2, Feml3, Feml4,
Fermt3, Fga, Fgf10, Fgf18, Fgf23, Fgf3, Fgf8, Fgf9, Fgfr1, Fgfr2, Fgfr3, Fgfrl1, Fgr, Fhl2, Fign, Fkbp11, Fkbp8, Fkrp, Flna, Flnb, Fmgty1, Fmgty10, Fmgty11, Fmgty12, Fmgty13,
Fmgty14, Fmgty2, Fmgty3, Fmgty4, Fmgty5, Fmgty6, Fmgty7, Fmgty8, Fmgty9, Fmn1, Fmod, Fndc3b, Fosl1, Fosl2, Foxa2, Foxc1, Foxc2, Foxd3, Foxf2, Foxg1, Foxi1, FRG, Fshr, Fst, Fuz,
Fzd1, Fzd9, G6pc1, Gaa, Gab2, Gad1, Galc, Galns, Galnt3, Gas1, Gata1, Gata3, Gba1, Gbx2, Gcm2, Gdf11, Gdf5, Gdf6, Gfra4, Ghr, Ghrhr, Gja1, Glce, Glg1, Gli2,
Gli3, Glrb, Cycs, Gna11, Gnas, Gnf1, Gnptab, Gpc3, Gper1, GPG1, GPG2, GPG3, GPG4, GPG5, Gpr55, Gpr68, Grb2, Grem1, Grhl2, Grhl3, Grm1, Gsc, Gsk3b, Gsn, Gsta4,
Gsx1, Gtf2ird1, Gulo, Gusb, Gy, H19, H2-T3, Hand2, Hapln1, Has2, Hbb, Hbb-b1, Hbegf, HBMD, Hck, Hcst, Hdac2, Hdac4, Hdac6, Hdac8, HDLK, Hectd1, Hells, Hes7, Hexa,
Hfm, Hhat, Hic1, Hif1a, Hivep3, HLB324B, HLB328, HLB330, HLB336, Hm, Hmx1, Hnf1a, Hoxa10, Hoxa11, Hoxa13, Hoxa2, Hoxa3, Hoxa4, Hoxa5, Hoxa6, Hoxa7, Hoxa9, Hoxb13, Hoxb2, Hoxb3,
Hoxb4, Hoxb5, Hoxb6, Hoxb7, Hoxb8, Hoxb9, Hoxc10, Hoxc13, Hoxc4, Hoxc6, Hoxc8, Hoxc9, Hoxd10, Hoxd11, Hoxd12, Hoxd13, Hoxd3, Hoxd4, Hoxd8, Hoxd9, HPMD, Hras, Hs2st1, Hs6st1, Hspb2,
Hspg2, Htr1b, Htt, Hyal1, Hyal2, Hydin, Iac, Iapp, Ibsp, Id4, Ids, Idua, Ifnar1, Ifnb1, Ifngr1, Ift57, Ift88, Igf1r, Igf1sl1, Igf1sl2, Igf2bp1, Igf2r, Igfals, Ihh, Il10,
Il12b, Il17rb, Il4, Il6st, Ilk, In(15)4H, Inha, Inhba, Inpp5e, Ins2, Irak3, Ireb2, Irf6, Irf9, Irs1, Itga10, Itga7, Itgb1, Itgb1bp1, Itgb2, Itgb3, Itpk1, Jag2, Jak2, Jarid2,
jg, Jsr, Junb, Kat2a, Kat6a, Kat6b, Kcnj2, Khdrbs1, Kif1b, Kif3a, Kif7, Kitl, kkt, Kl, Klf10, Klf2, Kmt2a, KNK, Kremen1, Krt19, L1cam, Lama2, Lama5, Lamc2, Lamp1,
Large1, Lasp1, Lbr, Lef1, Lfng, Lgals3, Lgi4, lgl, Lif, Lifr, Limd1, Limk2, Llgl1, Lmblgq1, Lmblgq2, Lmblgq3, Lmblgq4, Lmblgq5, Lmblgq6, Lmbr1, Lmna, Lmnb1, Lmo4, Lmx1a, Lmx1b, Lpar4,
Lrp2, Lrp4, Lrp5, Lrp6, Lta, Ltbp1, Ltbp3, Lum, Ly6a, M10.17.7DJBA, M10.6.6DJBA, M12137ASR, M12184ASR, M14104ASR, M1665ASR, M2.8.6DJBA, M2195ASR, M5.27.7DJBA, M5.37.5DJBA, M6.11.6DJBA, M6.5.5DJBA, M6.9.5DJBA, Mafb, Man2b1, Manln1,
Manln11, Manln13, Manln14, Manln16, Manln17, Manln18, Manln19, Manln3, Manln5, Manln6, Manln8, Manln9, Map3k4, Mapk6, Marcks, Matn1, Matn3, Mbnl2, Mbtps1, Mc3r, Mc4r, Mchr1, Mdfi, Mdmg1, mea,
Mecp2, Med12, Med31, Mef2c, Meox1, Meox2, Mepe, Mesp1, Mesp2, Mfsd12, Mgp, Mia, Mib1, Mir140, Mir206, Mitf, Mks1, Mkx, Mllt3, Atr, Mmp13, Mmp14, Mmp16, Mmp9, Mndl1,
Mndl2, Mnotch, Mnt, Mgat2, Mpzl3, Msgn1, Msi1, Mskt1, Mskt2, Mskt3, Mskt4, Mskt5, Mskt6, Mskt7, Mskt8, Mskt9, MSSQ17, MSSQ18, Mstn, Msx1, Msx2, Mt1, Mta2, Psap, Mtf2,
Mthfr, Mtm1, Mtor, Musk, Mv, Mycn, Myf5, Myf6, Myh1, Myh10, Mylk, Myog, Mzf1, n-TUtca2, Nab1, Naca, Naglu, Napa, Nbr1, Ncdn, Ncoa1, Ndc1, Ndst1, Ndufs4, Neb,
Nek1, Nell1, Neu1, Nf2, Nfatc1, Nfatc2, Nfe2, Nfix, Nfkb1, Nfkb2, Nherf1, Nipbl, Nkd1, Nkx3-1, Nkx3-2, Nlk, Nog, Nos1, Nos2, Nos3, Notch3, Noto, Nphp3, Nppc, Cnp, Npr2,
Npr3, Npy2r, Npy4r, Nr3c1, Nr6a1, Nsd2, Nsdhl, Nup214, NUR11, Lnpk, ocd, Ocln, Ofd1, Osr2, Ostm1, Otulin, Otx1, Otx2, Otx2m1, Otx2m2, P2rx7, P3h1, Pappa, Papss2, Parl,
Pax1, Pax3, Pax6, Pax7, Pax8, Pax9, Pbd1, Pbd2, Pbx1, Pcgf2, Pcmt1, Pcolce, Pcsk5, Pcsk6, Pdgfa, Pdgfc, Pdgfra, Pdgfrb, Pdia3, Pdpk1, Pds5a, Pds5b, Pdyn, Per1, Pex11b,
Pex2, Pex7, Pfas, Pfn1, Pgap1, Ggt1, Pgr, Phc1, Phc2, Phex, Piga, Pip4k2b, Pitx1, Pitx2, Pitx3, Pkdcc, Pla2g6, Plagl1, Plat, Plcb1, Plekho1, Plk2, Plxna1, Ccn3, Plxnd1, Pnn,
Poc1a, Pofut1, Polg, Poll, Postn, Pou3f3, Pou3f4, Ppargc1b, PPD, Ppib, Ppt1, Prdm16, Prg4, Prkaca, Prkar1a, Prkcd, Pkd1, Prkd3, Prkg2, Prkn, Prkra, Prlr, Prnp, Prrx1, Psen1,
Psip1, Pstc6, Pstpip2, Ptch1, Pten, Ptger2, Ptger4, Ptgs2, Pth1r, Pthlh, Ptk7, Ptpn1, Ptpn11, Ptpn9, Ptprc, Ptprd, Ptpre, Ptprf, Pth, Pygo2, Pyy, Pzp2, Qdpr, Qrfpr, Rab23,
Rag1, Rai1, Rara, Rarb, Rarg, RAZ, Rb1, Rbl1, Rcan2, Rdh10, Recql4, Rel, Rela, Rfng, Rgma, Rgs10, RGSC116, RGSC117, RGSC12, RGSC216, RGSC498, RGSC576, RGSC677, RGSC756, RGSC776,
RGSC803, RGSC825, RGSC848, RGSC906, RGSC955, RGSC987, Rictor, Rims1, Ring1, Ripply1, Ripply2, Rln1, Rnf2, Ror2, Ror1, Rpgrip1l, Rpl24, Rpl29, Rpl38, Rps6ka3, Rptor, Rspo2, Runx1, Runx2, Runx3, Rxra,
Ryk, Ryr1, Safb, Sall1, Sall3, Sall4, Samd4, Satb2, Sbds, Sbmd1, Sbmd2, Sbmd3, Sbmd4, Sbmd5, SBSE, Sc5d, scb, Schip1, Scmh1, Scn8a, Scube1, Scx, Scyl1, Sema3a, Serp1,
Sf3b1, Sfn, Sfrp1, Sfrp2, Sp5, Sgpl1, Spp1, Sgsh, Sh3bp2, Sh3pxd2b, Sharpin, Shh, Shox2, Shroom3, Siah2, Sim2, SIMS, Sirt6, Sirt7, Six1, Six3, Ska1, SKA15, SKA16, SKC3,
Ski, Skull10, Skull11, Skull12, Skull13, Skull14, Skull15, Skull16, Skull17, Skull18, Skull19, Skull2, Skull20, Skull21, Skull22, Skull23, Skull24, Skull25, Skull26, Skull3, Skull4, Skull5, Skull6, Skull7, Skull8,
Skull9, Slc12a1, Slc13a1, Slc18a3, Slc26a2, Slc30a5, Slc34a1, Slc35d1, Slc37a4, Slc39a13, Slc39a4, Slc3a1, Slc4a2, Slc4a4, Slc6a3, Slc7a7, Smad2, Smad3, Smad5, Smarcad1, smc, Smn1, Smo, Smpd3, Smurf1,
Snai1, Snap25, Snca, sno, SNOL, Socs2, Socs7, Sost, Sostdc1, Sox11, Sox2, Sox5, Sox6, Sox8, Sox9, Sp7, Sp8, Sparc, Spg7, Spi1, Spred2, Spry4, Spta1, Sqstm1, Src,
Srf, SRT, Ssbp2, Ssbp3, St13, Stat1, Stat3, stb, Stim1, Stk3, Stk36, stm, Sulf1, Sulf2, Sumf1, Supv3l1, sy, Syk, Syne1, Syvn1, Tab1, Tacc3, Tal, Tal1, Tapt1,
Tasp1, TBA, Tbt2, Tbt3, Tbt4, Tbx15, Tbx18, Tbx22, Tbx3, Tbx4, Tbx5, Tbx6, Tcf15, Tcirg1, Tcof1, Tenm4, Terc, Tert, Tfap2a, Tfpi, Tgfb2, Tgfbr3, Thbs1, Thbs2, Thbs3,
Thra, Thrb, Timm23, Tiparp, Tle5, Tlr4, Tm7sf2, Tnf, Tnfrsf11a, Tnfrsf11b, Tnfrsf1a, Tnfsf11, Tnmd, Tns3, Tob1, Tob2, Tom1l2, Top2b, Traf4, Traf6, Trip11, Trp53, Trp53bp2, Trp63, Trp73,
Trpm6, Trps1, Trpv5, Trpv6, Tshz1, Ttc21b, Ttn, Tulp3, Twist1, Twist2, TWL, Twsg1, Tyl, Tymp, Tyro3, Tyrobp, Uchl1, Uhrf1, Umod, Unc13d, Uncx, Uros, Usp14, Vangl2, Vax1,
Vcp, Vdr, Vegfa, Vmmt1, Vmmt10, Vmmt11, Vmmt12, Vmmt13, Vmmt14, Vmmt15, Vmmt16, Vmmt17, Vmmt18, Vmmt19, Vmmt2, Vmmt20, Vmmt3, Vmmt4, Vmmt5, Vmmt6, Vmmt7, Vmmt8, Vmmt9, Vtbt10, Vtbt11,
Vtbt12, Vtbt13, Vtbt14, Vtbt15, Vtbt16, Vtbt17, Vtbt18, Vtbt19, Vtbt2, Vtbt3, Vtbt4, Vtbt5, Vtbt6, Vtbt7, Vtbt8, Vtbt9, Was, Wdr1, Wnt1, Wnt3a, Wnt5a, Wnt7a, Wnt9a, Wwox, Wwtr1,
Ybx1, Zap70, Zbtb16, Zdhhc13, Zeb1, Zfand5, Zfp640, Zfp950, Zic1, Zic2, Zic3, Zic5, Zmpste24
